cytoplasmic side of dendritic spine plasma membrane
Mus musculus, Gene Ontology annotations

The leaflet of the plasma membrane in the dendritic spine region that faces the cytoplasm, including any protein embedded in, attached to, or peripherally associated with it.

Identifier: GO:1990780
Parent terms: is a cytoplasmic side of plasma membrane; part of dendritic spine membrane
Aspect: cellular component
Evidence codes: IEA electronic annotation; ISO sequence orthology

Genes annotated directly (1):
- Ppp1r9b (protein phosphatase 1, regulatory subunit 9B): located in, ISO; IEA
